FGF23 (Homo sapiens): relations recorded in MSigDB transcription factor motif sets

FGF23 has its expression controlled by AR; ATF3; ETS2; ETV4; GATA4; SMAD3.